Erythroblasts
Mus musculus, PanglaoDB

Organ: Blood
Germ layer: Mesoderm

Canonical markers (23):
- Bpgm (2,3-bisphosphoglycerate mutase)
- Cd44 (CD44 antigen)
- Cdh1 (cadherin 1)
- Cfp (complement factor properdin)
- Cga (glycoprotein hormones, alpha subunit)
- Eng (endoglin)
- Epor (erythropoietin receptor)
- Ets1 (Ets proto-oncogene 1, transcription factor)
- Gata1 (GATA binding protein 1)
- Grsf1 (G-rich RNA sequence binding factor 1)
- Gypa (glycophorin A)
- Igbp1 (immunoglobulin (CD79A) binding protein 1)
- Itgb1 (integrin beta 1 (fibronectin receptor beta))
- Kit (Kit proto-oncogene receptor tyrosine kinase)
- Lmnb1 (lamin B1)
- Lmo2 (LIM domain only 2)
- Lrp8 (low density lipoprotein receptor-related protein 8, apolipoprotein e receptor)
- Piezo1 (piezo-type mechanosensitive ion channel component 1)
- Tal1 (T cell acute lymphocytic leukemia 1)
- Tfr2 (transferrin receptor 2)
- Tfrc (transferrin receptor)
- Use1 (unconventional SNARE in the ER 1 homolog (S. cerevisiae))
- Wrn (Werner syndrome RecQ like helicase)

Other markers (2):
Bcl11a, Klf1
